Organism: Rattus norvegicus
Source: miEAA, miRWalk GO mature

microRNAs (6):
rno-miR-322-5p rno-miR-16-5p rno-miR-133b-3p rno-miR-378a-3p rno-miR-320-3p rno-miR-15a-5p

microRNA set: GO0033197 response to vitamin e
